# biotin synthase activity

Organism: Saccharomyces cerevisiae S288C
Source: Gene Ontology annotations
Aspect: molecular function
Evidence codes: IBA biological aspect of ancestor; IEA electronic annotation; IMP mutant phenotype; RCA reviewed computational analysis

Catalysis of the reaction: (4R,5S)-dethiobiotin + [sulfur carrier]-SH + 2 reduced [2Fe-2S]-[ferredoxin] + 2 S-adenosyl-L-methionine = [sulfur carrier]-H + biotin + 2 5'-deoxyadenosine + 2 L-methionine + 2 oxidized [2Fe-2S]-[ferredoxin].

Genes annotated directly (1):
- BIO2 (biotin synthase): enables, IMP PMID:10525840; IEA; IBA; RCA (part of biotin biosynthetic process; occurs in cytosol; has input information biomacromolecule; has input dethiobiotin(1-); has input S-adenosyl-L-methionine zwitterion)

Identifier: GO:0004076
Parent terms: is a sulfurtransferase activity
